# thiamine

Organism: Homo sapiens
Source: DSigDB
Evidence: approved drug, PubChem bioassay activity

Targets (1):
- HSP90AA1 (heat shock protein 90 alpha family class A member 1): IC50 12.5 uM
